Gene set: eif4g1
Organism: Homo sapiens
Source: Harmonizome dataset GeneRIF Biological Term Annotations
Set type: biological term
Association: gene-biological term associations from literature-supported statements describing functions of genes
Measurement: association by literature curation
eukaryotic translation initiation factor 4 gamma, 1. The protein encoded by this gene is a component of the multi-subunit protein complex EIF4F. This complex facilitates the recruitment of mRNA to the ribosome, which is a rate-limiting step during the initiation phase of protein synthesis. The recognition of the mRNA cap and the ATP-dependent unwinding of 5'-terminal secondary structure is catalyzed by factors in this complex. The subunit encoded by this gene is a large scaffolding protein that contains binding sites for other members of the EIF4F complex. A domain at its N-terminus can also interact with the poly(A)-binding protein, which may mediate the circularization of mRNA during translation. Alternative splicing results in multiple transcript variants, some of which are derived from alternative promoter usage. [provided by RefSeq, Aug 2010] (NCBI Entrez Gene Database, 1981)

Genes (6):
CPE, EIF4G1, EIF4G2, MKNK1, PRKCA, VPS35
